adult behavior
Homo sapiens, Gene Ontology annotations

Behavior in a fully developed and mature organism.

Identifier: GO:0030534
Synonyms: adult behavioral response to stimulus; adult behaviour; adult behavioural response to stimulus
Parent terms: is a behavior
Child terms with annotated genes: adult feeding behavior (7); adult locomotory behavior (22); behavioral response to nicotine (8); behavioral response to cocaine (11); behavioral response to ethanol (10)
Aspect: biological process
Evidence codes: IBA biological aspect of ancestor; IEA electronic annotation; IGI genetic interaction; IMP mutant phenotype; ISS sequence or structural similarity

Genes annotated directly (13):
- BBS2 (Bardet-Biedl syndrome 2): involved in, ISS
- BBS4 (Bardet-Biedl syndrome 4): involved in, ISS
- CNTNAP2 (contactin associated protein 2): involved in, IMP PMID:18179893
- NLGN3 (neuroligin 3): involved in, IMP PMID:12669065
- NLGN4X (neuroligin 4 X-linked): involved in, IMP PMID:12669065
- NRXN1 (neurexin 1): involved in, IMP PMID:17034946; IMP PMID:19896112; IBA; IEA
- NRXN2 (neurexin 2): involved in, IMP PMID:21424692; IBA; IEA
- NRXN3 (neurexin 3): involved in, IGI with NRXN3 PMID:22209245; IBA; IEA
- PTEN (phosphatase and tensin homolog): involved in, ISS PMID:16675393
- SEPTIN5 (septin 5): involved in, ISS
- SHANK1 (SH3 and multiple ankyrin repeat domains 1): involved in, IMP PMID:22503632; IEA
- SHANK2 (SH3 and multiple ankyrin repeat domains 2): involved in, IMP PMID:20473310; IEA
- SHANK3 (SH3 and multiple ankyrin repeat domains 3): involved in, IMP PMID:17173049; IMP PMID:21378602; IEA

Genes annotated directly: involved in, IEA (4):
- DRD2 (dopamine receptor D2)
- DRD4 (dopamine receptor D4)
- SLC1A1 (solute carrier family 1 member 1)
- TUBA1A (tubulin alpha 1a)

Further genes annotated to more specific terms (50):
GAL, SLC6A4, OPRM1, LEP, TSC1, CHRNA5, NTF4, BTBD9, SEZ6, PENK, EN1, CHRNA4, BRS3, FADD, CXCL12, DBH, GRM2, PPARA, CHRNB1, APP, CARTPT, PAFAH1B1, DMRT3, ARRB2, NPY,
SEZ6L2, MAPRE3, PRKN, FOXA2, GHRL, DRD1, OPRK1, INPP5F, NLGN2, SEZ6L, PNOC, PUM1, GHSR, HTR2A, CHRNA3, FGF2, CHRNB2, SNCA, CHRNA6, DRD3, GDNF, HCRT, FOSB, AGRP, CRHBP
